Organism: Homo sapiens
Source: DisGeNET, all sources
Class: Congenital Abnormality

Score 0.1 to 0.3 (43):
BRCA1, BRCA2, DHCR7, ERCC4, FANCA, FANCC, FANCD2, FANCE, FANCB, FANCF, FANCG, MNX1, HNF4A, HOXA13, LRP2, RAD51, RAD51C, RARB, SRY, HNF1B, TNXB, XRCC2, ITGA8, SF3B4, MAD2L2,
SPECC1L, GRIP1, PIGN, SETBP1, UBE2T, FANCL, RFWD3, FANCI, FANCM, STRA6, PALB2, ALG9, FRAS1, BRIP1, SLX4, CCNQ, ESCO2, FREM2

Score below 0.1, mostly text-mined (1):
AFP

Disease: Bicornuate uterus
UMLS: C0266387
